# negative regulation of ryanodine-sensitive calcium-release channel activity

Organism: Homo sapiens
Source: Gene Ontology annotations
Aspect: biological process
Evidence codes: IDA direct assay

Any process that decreases the activity of a ryanodine-sensitive calcium-release channel. The ryanodine-sensitive calcium-release channel catalyzes the transmembrane transfer of a calcium ion by a channel that opens when a ryanodine class ligand has been bound by the channel complex or one of its constituent parts.

Genes annotated directly (2):
- CALM1 (calmodulin 1): involved in, IDA PMID:26164367
- CALM2 (calmodulin 2): involved in, IDA PMID:26164367

Identifier: GO:0060315
Parent terms: is a negative regulation of release of sequestered calcium ion into cytosol; is a regulation of ryanodine-sensitive calcium-release channel activity; is a negative regulation of calcium ion transmembrane transporter activity
